PNMA2 (Homo sapiens): relations recorded in curated interaction databases

PNMA2 interacts with ADNP (BioGRID) [PMID 33961781]; AIMP1 (BioGRID) [PMID 33961781]; AIMP2 (BioGRID) [PMID 33961781]; ARHGAP21 (BioGRID) [PMID 33961781]; ARHGAP23 (BioGRID) [PMID 33961781]; ARHGEF2 (BioGRID) [PMID 33961781]; ASCC1 (IntAct/BioGRID) [PMID 26186194, 28514442, 33961781]; ASPM (BioGRID) [PMID 33961781]; ATAD3B (BioGRID) [PMID 33961781]; AURKA (BioGRID) [PMID 33961781]; AURKB (IntAct/BioGRID) [PMID 32707033]; AXIN1 (BioGRID) [PMID 33961781]; BAIAP2 (HPRD) [PMID 14676191]; BCR (IntAct/BioGRID) [PMID 32707033]; BMI1 (BioGRID) [PMID 33961781]; BRD1 (BioGRID) [PMID 31753913]; BRSK1 (IntAct/BioGRID) [PMID 32707033]; BUB1B (BioGRID) [PMID 22863883]; BYSL (IntAct/BioGRID) [PMID 25416956, 31515488, 32296183]; CALHM4 (BioGRID) [PMID 33961781]; CAMK2B (IntAct/BioGRID) [PMID 32707033]; CAMK2G (IntAct/BioGRID) [PMID 32707033]; CAMSAP3 (BioGRID) [PMID 33961781]; CBX4 (BioGRID) [PMID 33961781]; CBX8 (IntAct/BioGRID) [PMID 25416956, 32296183].
PNMA2 interacts with CCDC102A (BioGRID) [PMID 33961781]; CCDC33 (BioGRID) [PMID 25416956]; CCDC8 (BioGRID) [PMID 33961781]; CCDC85C (BioGRID) [PMID 33961781]; CCDC9 (BioGRID) [PMID 33961781]; CCNF (BioGRID) [PMID 36114006]; CCP110 (BioGRID) [PMID 33961781]; CDC25A (BioGRID) [PMID 28675297]; CDC25C (BioGRID) [PMID 28675297]; CDC37 (IntAct/BioGRID) [PMID 32296183]; CDC42 (HPRD) [PMID 14676191]; CDC6 (BioGRID) [PMID 33961781]; CDK17 (BioGRID) [PMID 33961781]; CEP112 (BioGRID) [PMID 33961781]; CEP131 (BioGRID) [PMID 33961781]; CEP170 (BioGRID) [PMID 33961781]; CEP170B (BioGRID) [PMID 33961781]; CEP290 (IntAct/BioGRID) [PMID 26638075, 33961781]; CEP350 (BioGRID) [PMID 33961781]; CEP78 (BioGRID) [PMID 33961781]; CERT1 (BioGRID) [PMID 22863883]; CETN2 (BioGRID) [PMID 33961781]; CIC (BioGRID) [PMID 29844126]; CKAP5 (BioGRID) [PMID 33961781]; CLASP2 (BioGRID) [PMID 33961781].
PNMA2 interacts with CNGA1 (BioGRID) [PMID 33961781]; CNNM3 (IntAct/BioGRID) [PMID 32296183]; CRK (IntAct) [PMID 17474147]; CTC1 (BioGRID) [PMID 33961781]; CTNNBIP1 (IntAct/BioGRID) [PMID 17353931, 28514442, 33961781]; CTRB1 (IntAct/BioGRID) [PMID 26186194, 28514442, 33961781]; CTTNBP2NL (BioGRID) [PMID 33961781]; CUL3 (BioGRID) [PMID 35563538]; CUL7 (BioGRID) [PMID 33961781]; CYFIP1 (HPRD) [PMID 14676191]; CYFIP2 (HPRD) [PMID 14676191]; CYLD (BioGRID) [PMID 31067453]; DCAF8 (BioGRID) [PMID 32703400]; DDX28 (BioGRID) [PMID 33961781]; DOCK7 (HPRD) [PMID 14676191]; DSG4 (BioGRID) [PMID 33961781]; DTNB (BioGRID) [PMID 33961781]; DUSP10 (BioGRID) [PMID 28675297]; DYRK2 (IntAct/BioGRID) [PMID 32707033]; ECT2 (BioGRID) [PMID 33961781]; EDC3 (BioGRID) [PMID 33961781]; EGFL7 (BioGRID) [PMID 33961781]; EIF3M (BioGRID) [PMID 33961781]; EIF4E2 (BioGRID) [PMID 33961781]; EIF4G2 (BioGRID) [PMID 33961781].
PNMA2 interacts with EMILIN3 (BioGRID) [PMID 33961781]; EML3 (BioGRID) [PMID 33961781]; ENKD1 (IntAct/BioGRID) [PMID 21516116, 25416956, 32296183, 33961781]; EPRS1 (BioGRID) [PMID 33961781]; ERCC6 (BioGRID) [PMID 33961781]; EVA1C (IntAct/BioGRID) [PMID 26186194, 28514442, 33961781]; FAM110D (BioGRID) [PMID 33961781]; FAM117B (IntAct/BioGRID) [PMID 28514442, 33961781]; FAM161A (IntAct/BioGRID) [PMID 25416956, 33961781]; FAM83B (BioGRID) [PMID 33961781]; FYTTD1 (BioGRID) [PMID 33961781]; GALC (BioGRID) [PMID 33961781]; GID8 (BioGRID) [PMID 33961781]; GIGYF2 (BioGRID) [PMID 33961781]; GLUL (BioGRID) [PMID 33961781]; GPATCH2L (IntAct/BioGRID) [PMID 32296183]; GRB2 (IntAct) [PMID 17474147]; GTF3C1 (BioGRID) [PMID 33961781]; GTF3C2 (BioGRID) [PMID 33961781]; GTF3C3 (BioGRID) [PMID 33961781]; GTF3C5 (BioGRID) [PMID 33961781]; GTPBP4 (BioGRID) [PMID 24778252, 33961781]; GTSE1 (BioGRID) [PMID 33961781]; HAPLN2 (IntAct/BioGRID) [PMID 32296183]; HASPIN (IntAct/BioGRID) [PMID 32707033, 33961781].
PNMA2 interacts with HEPHL1 (BioGRID) [PMID 33961781]; HERC2 (BioGRID) [PMID 33961781]; HIC2 (BioGRID) [PMID 33961781]; HSPB6 (IntAct/BioGRID) [PMID 26186194, 28514442, 33961781]; HTRA2 (IntAct/BioGRID) [PMID 31617661]; IGHG1 (IntAct) [PMID 15174051]; INO80B (IntAct/BioGRID) [PMID 32296183]; IQCB1 (BioGRID) [PMID 33961781]; KANSL2 (BioGRID) [PMID 33961781]; KAT8 (BioGRID) [PMID 33961781]; KATNA1 (BioGRID) [PMID 33961781]; KATNB1 (BioGRID) [PMID 33961781]; KCTD20 (HPRD) [PMID 14676191]; KDM6B (BioGRID) [PMID 30224337]; KIF18A (BioGRID) [PMID 33961781]; KIF18B (BioGRID) [PMID 33961781]; KIF1B (BioGRID) [PMID 33961781]; KIF2A (BioGRID) [PMID 33961781]; KIF7 (BioGRID) [PMID 33961781]; KRBA1 (BioGRID) [PMID 33961781]; LATS2 (BioGRID) [PMID 24255178]; LETM2 (BioGRID) [PMID 33961781]; LIN9 (BioGRID) [PMID 33961781]; LRR1 (IntAct/BioGRID) [PMID 25416956]; LRRC15 (BioGRID) [PMID 33961781].
PNMA2 interacts with LYG2 (BioGRID) [PMID 33961781]; MAP7 (BioGRID) [PMID 33961781]; MAP7D1 (BioGRID) [PMID 33961781]; MAP7D2 (BioGRID) [PMID 33961781]; MAP7D3 (BioGRID) [PMID 33961781]; MAPK12 (IntAct/BioGRID) [PMID 32707033]; MARK1 (BioGRID) [PMID 33961781]; MARK3 (BioGRID) [PMID 33961781]; MARK4 (IntAct/BioGRID) [PMID 14676191, 33961781]; MAST1 (IntAct/BioGRID) [PMID 32707033]; MAST3 (BioGRID) [PMID 33961781]; MCM10 (BioGRID) [PMID 33961781]; MCM9 (BioGRID) [PMID 33961781]; MCRS1 (BioGRID) [PMID 33961781]; MELK (BioGRID) [PMID 33961781]; MISP (IntAct/BioGRID) [PMID 32296183]; MKLN1 (BioGRID) [PMID 33961781]; MOAP1 (IntAct/BioGRID) [PMID 28514442, 33961781]; MORC4 (BioGRID) [PMID 33961781]; MORF4L2 (IntAct/BioGRID) [PMID 25416956]; MSL1 (BioGRID) [PMID 33961781]; MTCL1 (BioGRID/HPRD) [PMID 14676191, 33961781]; MTCL2 (BioGRID) [PMID 33961781]; MTMR1 (BioGRID) [PMID 33961781]; MYBBP1A (HPRD) [PMID 14676191].
PNMA2 interacts with MYBL2 (BioGRID) [PMID 33961781]; MYO5A (BioGRID) [PMID 33961781]; MYO5C (BioGRID) [PMID 33961781]; MYO9A (BioGRID) [PMID 33961781]; N4BP3 (BioGRID) [PMID 33961781]; NCK1 (IntAct) [PMID 17474147]; NEK1 (BioGRID) [PMID 33961781]; NEURL4 (BioGRID) [PMID 33961781]; NOA1 (BioGRID) [PMID 33961781]; NPHP4 (BioGRID) [PMID 33961781]; NTAQ1 (IntAct/BioGRID) [PMID 32296183]; NUTM2F (IntAct) [PMID 35016035]; PAK4 (IntAct/BioGRID) [PMID 32707033]; PARD3 (IntAct/BioGRID) [PMID 14676191]; PARD6G (BioGRID) [PMID 14676191]; PDZD11 (BioGRID) [PMID 33961781]; PKHD1 (BioGRID) [PMID 14676191]; PKN2 (IntAct/BioGRID) [PMID 32707033, 33961781]; PKN3 (BioGRID) [PMID 33961781]; PKP2 (BioGRID) [PMID 33961781]; PLCD1 (BioGRID) [PMID 33961781]; PLCD4 (BioGRID) [PMID 33961781]; PLEKHA5 (BioGRID) [PMID 33961781]; PNMA1 (IntAct/BioGRID/HPRD) [PMID 14676191, 33961781]; PNMA6A (BioGRID) [PMID 33961781].
PNMA2 interacts with PNMA8A (BioGRID) [PMID 33961781]; POLR1E (BioGRID) [PMID 33961781]; POLRMT (BioGRID) [PMID 33961781]; POM121C (BioGRID) [PMID 33961781]; PPIG (IntAct/BioGRID) [PMID 25416956]; PPP1R14B (BioGRID) [PMID 36484700]; PPP1R14D (BioGRID) [PMID 33961781]; PPP2CB (HPRD) [PMID 14676191]; PPP2R1A (HPRD) [PMID 14676191]; PRIM1 (BioGRID) [PMID 33961781]; PRIM2 (BioGRID) [PMID 33961781]; PRKCI (HPRD) [PMID 14676191]; PRPF31 (IntAct/BioGRID) [PMID 25416956, 25910212]; PRR14 (BioGRID) [PMID 33961781]; PRRC2A (BioGRID) [PMID 33961781]; PRRC2B (BioGRID) [PMID 33961781]; PSMA1 (IntAct/BioGRID) [PMID 25416956, 31515488]; PSMA2 (BioGRID) [PMID 26344197]; PTPDC1 (BioGRID) [PMID 28675297]; PTPN7 (BioGRID) [PMID 27432908]; PTPRR (IntAct/BioGRID) [PMID 27880917]; RAMP3 (HPRD) [PMID 14676191]; RECQL4 (BioGRID) [PMID 29229926, 33961781]; REPS1 (IntAct/BioGRID) [PMID 28514442, 33961781]; RICTOR (BioGRID) [PMID 33961781].
PNMA2 interacts with RIMBP3C (BioGRID) [PMID 33961781]; RNF41 (HPRD) [PMID 14676191]; RNF6 (BioGRID) [PMID 26871637]; RNF8 (IntAct/BioGRID) [PMID 21516116, 25416956, 32296183]; RPGRIP1L (BioGRID) [PMID 33961781]; RPL9 (IntAct/BioGRID) [PMID 25416956, 32296183]; RPL9P7 (IntAct/BioGRID) [PMID 25416956, 32296183]; RPL9P8 (IntAct/BioGRID) [PMID 25416956, 32296183]; RPUSD4 (BioGRID) [PMID 33961781]; RSPH1 (IntAct) [PMID 35914814]; RTP5 (IntAct/BioGRID) [PMID 25416956]; SAFB2 (BioGRID) [PMID 33961781]; SAPCD2 (BioGRID) [PMID 33961781]; SBF1 (BioGRID) [PMID 33961781]; SCNM1 (IntAct/BioGRID) [PMID 25416956]; SDCBP (IntAct/BioGRID) [PMID 25416956, 31515488, 32296183]; SENP2 (BioGRID) [PMID 33961781]; SETX (BioGRID) [PMID 33961781]; SLAIN1 (BioGRID) [PMID 33961781]; SLX4 (IntAct/BioGRID) [PMID 19596235]; SMARCA4 (HPRD) [PMID 14676191]; SMARCB1 (IntAct) [PMID 30108113]; SP100 (BioGRID) [PMID 31753913]; SP110 (BioGRID) [PMID 31753913]; SPICE1 (BioGRID) [PMID 33961781].
PNMA2 interacts with STK32B (IntAct/BioGRID) [PMID 32707033]; STN1 (BioGRID) [PMID 33961781]; SULF2 (BioGRID) [PMID 33961781]; TARS3 (BioGRID) [PMID 33961781]; THAP7 (IntAct/BioGRID) [PMID 32296183]; TIGD5 (BioGRID) [PMID 33961781]; TOP3B (IntAct/BioGRID) [PMID 25416956]; TRIM33 (BioGRID) [PMID 31753913, 33961781]; TRIM67 (BioGRID) [PMID 36215168]; TRIM7 (BioGRID) [PMID 33961781]; TRMT61B (IntAct/BioGRID) [PMID 29568061]; TST (BioGRID) [PMID 33961781]; TTLL10 (IntAct/BioGRID) [PMID 25416956]; TTLL5 (BioGRID) [PMID 33961781]; TWNK (BioGRID) [PMID 33961781]; UBR5 (BioGRID) [PMID 33961781]; USP11 (BioGRID) [PMID 32703400]; USP12 (BioGRID) [PMID 33961781]; USP54 (BioGRID) [PMID 33961781]; USP7 (HPRD) [PMID 14676191]; USP9X (HPRD) [PMID 14676191]; VPS26A (BioGRID) [PMID 33961781]; VPS26B (BioGRID) [PMID 33961781]; VPS35 (BioGRID) [PMID 33961781]; VPS35L (BioGRID) [PMID 33961781].
PNMA2 interacts with VSIG8 (BioGRID) [PMID 33961781]; WDR20 (BioGRID) [PMID 33961781]; WDR48 (BioGRID) [PMID 33961781]; WIZ (BioGRID) [PMID 33961781]; YWHAH (HPRD) [PMID 14676191]; YWHAZ (IntAct/BioGRID/HPRD) [PMID 14676191]; ZC3H3 (BioGRID) [PMID 33961781]; ZCCHC12 (BioGRID) [PMID 33961781]; ZMYM6 (BioGRID) [PMID 33961781]; ZNF136 (BioGRID) [PMID 33961781]; ZNF282 (BioGRID) [PMID 33961781]; ZNF331 (IntAct/BioGRID) [PMID 28514442, 33961781]; ZNF408 (IntAct/BioGRID) [PMID 32296183]; ZNF414 (IntAct/BioGRID) [PMID 28514442, 33961781]; ZNF417 (IntAct/BioGRID) [PMID 21516116, 25416956]; ZNF587 (IntAct/BioGRID) [PMID 25416956, 32296183]; ZNF644 (BioGRID) [PMID 33961781]; ZNF669 (IntAct/BioGRID) [PMID 32296183]; ZNF687 (BioGRID) [PMID 33961781]; ZNF688 (BioGRID) [PMID 26871637]; ZNF746 (BioGRID) [PMID 33961781]; ZNF783 (BioGRID) [PMID 33961781]; ZNF785 (IntAct/BioGRID) [PMID 26871637, 28514442, 32296183, 33961781]; ZNF865 (BioGRID) [PMID 33961781].